# abdominal 1 dorsal adult muscle precursor cell

Organism: Drosophila melanogaster
Source: FlyBase phenotype annotations (phenotypic class, or the anatomical structure affected)

Any abdominal dorsal adult muscle precursor cell (FBbt:00003235) that is part of some abdominal segment 1 (FBbt:00000022).

Genes whose perturbation gives this phenotype (1):
- numb (numb): numb<1> PMID:9428422

Identifier: FBbt:00003236
Synonyms: dorsal adult muscle precursor cluster abdominal 1
Parent terms: is a abdominal dorsal adult muscle precursor cell; part of abdominal segment 1
